# hsa-miR-1911

Organism: Homo sapiens
Source: Harmonizome dataset TargetScan Predicted Nonconserved microRNA Targets
Set type: microRNA
Association: target gene-microRNA associations predicted using nonconserved miRNA seed sequences
Measurement: association by computational motif search

microRNA 1911. microRNAs (miRNAs) are short (20-24 nt) non-coding RNAs that are involved in post-transcriptional regulation of gene expression in multicellular organisms by affecting both the stability and translation of mRNAs. miRNAs are transcribed by RNA polymerase II as part of capped and polyadenylated primary transcripts (pri-miRNAs) that can be either protein-coding or non-coding. The primary transcript is cleaved by the Drosha ribonuclease III enzyme to produce an approximately 70-nt stem-loop precursor miRNA (pre-miRNA), which is further cleaved by the cytoplasmic Dicer ribonuclease to generate the mature miRNA and antisense miRNA star (miRNA*) products. The mature miRNA is incorporated into a RNA-induced silencing complex (RISC), which recognizes target mRNAs through imperfect base pairing with the miRNA and most commonly results in translational inhibition or destabilization of the target mRNA. The RefSeq represents the predicted microRNA stem-loop. [provided by RefSeq, Sep 2009] (NCBI Entrez Gene Database, 100302222)

Genes (145):
- COL6A3 (collagen type VI alpha 3 chain)
- LRRK2 (leucine rich repeat kinase 2)
- EIF2AK2 (eukaryotic translation initiation factor 2 alpha kinase 2)
- ENKUR (enkurin, TRPC channel interacting protein)
- IL12RB1 (interleukin 12 receptor subunit beta 1)
- ZNF365 (zinc finger protein 365)
- C1orf74 (chromosome 1 open reading frame 74)
- KCNJ1 (potassium inwardly rectifying channel subfamily J member 1)
- DERA (deoxyribose-phosphate aldolase)
- KPNA4 (karyopherin subunit alpha 4)
- MR1 (major histocompatibility complex, class I-related)
- ZNF100 (zinc finger protein 100)
- CNR1 (cannabinoid receptor 1)
- PACRGL (parkin coregulated like)
- MAPDA (N6-Methyl-AMP deaminase)
- TRPM6 (transient receptor potential cation channel subfamily M member 6)
- KDM5B (lysine demethylase 5B)
- UNC79 (unc-79 subunit of NALCN channel complex)
- UBXN8 (UBX domain protein 8)
- TEP1 (telomerase associated protein 1)
- KLHL5 (kelch like family member 5)
- SYTL4 (synaptotagmin like 4)
- CLSPN (claspin)
- GCNT1 (glucosaminyl (N-acetyl) transferase 1)
- SPPL3 (signal peptide peptidase like 3)
- B3GNT2 (UDP-GlcNAc:betaGal beta-1,3-N-acetylglucosaminyltransferase 2)
- ARHGEF3 (Rho guanine nucleotide exchange factor 3)
- DBNDD2 (dysbindin domain containing 2)
- ZNF273 (zinc finger protein 273)
- GJA1 (gap junction protein alpha 1)
- KRTAP24-1 (keratin associated protein 24-1)
- CWC15 (CWC15 spliceosome associated protein)
- PPIL6 (peptidylprolyl isomerase like 6)
- ARHGEF33 (Rho guanine nucleotide exchange factor 33)
- WDR33 (WD repeat domain 33)
- TRIM4 (tripartite motif containing 4)
- ACSM5 (acyl-CoA synthetase medium chain family member 5)
- CHIT1 (chitinase 1)
- PCMTD2 (protein-L-isoaspartate (D-aspartate) O-methyltransferase domain containing 2)
- RRP1B (ribosomal RNA processing 1B)
- RPGR (retinitis pigmentosa GTPase regulator)
- NKAPD1 (NKAP domain containing 1)
- IL1RN (interleukin 1 receptor antagonist)
- SEMA6A (semaphorin 6A)
- HCCS (holocytochrome c synthase)
- TWIST2 (twist family bHLH transcription factor 2)
- ORC4 (origin recognition complex subunit 4)
- GCSAML (germinal center associated signaling and motility like)
- BCAT1 (branched chain amino acid transaminase 1)
- NDUFV3 (NADH:ubiquinone oxidoreductase subunit V3)
- ABCB8 (ATP binding cassette subfamily B member 8)
- FNDC5 (fibronectin type III domain containing 5)
- PCM1 (pericentriolar material 1)
- RPL32 (ribosomal protein L32)
- DCAF5 (DDB1 and CUL4 associated factor 5)
- AHNAK2 (AHNAK nucleoprotein 2)
- CTC1 (CST telomere replication complex component 1)
- PIK3CG (phosphatidylinositol-4,5-bisphosphate 3-kinase catalytic subunit gamma)
- AGFG2 (ArfGAP with FG repeats 2)
- ZNF93 (zinc finger protein 93)
- USP49 (ubiquitin specific peptidase 49)
- USP4 (ubiquitin specific peptidase 4)
- PPT1 (palmitoyl-protein thioesterase 1)
- LILRB3 (leukocyte immunoglobulin like receptor B3)
- DOCK8 (dedicator of cytokinesis 8)
- INTS11 (integrator complex subunit 11)
- SOX6 (SRY-box transcription factor 6)
- CD28 (CD28 molecule)
- TFB1M (transcription factor B1, mitochondrial)
- RAB33B (RAB33B, member RAS oncogene family)
- SMIM12 (small integral membrane protein 12)
- CNOT7 (CCR4-NOT transcription complex subunit 7)
- VSTM2L (V-set and transmembrane domain containing 2 like)
- PSMD7 (proteasome 26S subunit, non-ATPase 7)
- FAP (fibroblast activation protein alpha)
- SAMD12 (sterile alpha motif domain containing 12)
- RPRD2 (regulation of nuclear pre-mRNA domain containing 2)
- CYBRD1 (cytochrome b reductase 1)
- SLC12A5 (solute carrier family 12 member 5)
- CYBB (cytochrome b-245 beta chain)
- LINC02693 (long independently transcribed non-coding RNA 2693)
- EPN3 (epsin 3)
- SFT2D1 (SFT2 domain containing 1)
- SMC1A (structural maintenance of chromosomes 1A)
- FAM151B (family with sequence similarity 151 member B)
- IQGAP2 (IQ motif containing GTPase activating protein 2)
- MYB (MYB proto-oncogene, transcription factor)
- CXCL10 (C-X-C motif chemokine ligand 10)
- SMARCA1 (SNF2 related chromatin remodeling ATPase 1)
- SPRED3 (sprouty related EVH1 domain containing 3)
- RASSF6 (Ras association domain family member 6)
- SNX6 (sorting nexin 6)
- MAP3K21 (mitogen-activated protein kinase kinase kinase 21)
- MPPE1 (metallophosphoesterase 1)
- PYGO2 (pygopus family PHD finger 2)
- PRR23A (proline rich 23A)
- DCTN4 (dynactin subunit 4)
- MRAP2 (melanocortin 2 receptor accessory protein 2)
- UNK (unk zinc finger)
- NOLC1 (nucleolar and coiled-body phosphoprotein 1)
- ASB13 (ankyrin repeat and SOCS box containing 13)
- DDTL (D-dopachrome tautomerase like)
- LMTK2 (lemur tail kinase 2)
- AVPR1A (arginine vasopressin receptor 1A)
- SLCO3A1 (solute carrier organic anion transporter family member 3A1)
- GJB2 (gap junction protein beta 2)
- ASPH (aspartate beta-hydroxylase)
- CSMD3 (CUB and Sushi multiple domains 3)
- CDC14A (cell division cycle 14A)
- PLEKHG4B (pleckstrin homology and RhoGEF domain containing G4B)
- SLC22A5 (solute carrier family 22 member 5)
- LRATD1 (LRAT domain containing 1)
- SNX13 (sorting nexin 13)
- ACTBL2 (actin beta like 2)
- COX20 (cytochrome c oxidase assembly factor COX20)
- THRA (thyroid hormone receptor alpha)
- PTPRF (protein tyrosine phosphatase receptor type F)
- MMP8 (matrix metallopeptidase 8)
- GIPC2 (GIPC PDZ domain containing family member 2)
- BMPR1B (bone morphogenetic protein receptor type 1B)
- CALHM2 (calcium homeostasis modulator family member 2)
- NFATC2IP (nuclear factor of activated T cells 2 interacting protein)
- CNKSR2 (connector enhancer of kinase suppressor of Ras 2)
- GSDME (gasdermin E)
- KCNT2 (potassium sodium-activated channel subfamily T member 2)
- FBXO22 (F-box protein 22)
- CAST (calpastatin)
- MIER3 (MIER family member 3)
- CCDC33 (coiled-coil domain containing 33)
- CHCHD1 (coiled-coil-helix-coiled-coil-helix domain containing 1)
- KLF17 (KLF transcription factor 17)
- RNF149 (ring finger protein 149)
- STRN (striatin)
- NABP1 (nucleic acid binding protein 1)
- TMPRSS11BNL (TMPRSS11B N-terminal like (pseudogene))
- KDM3A (lysine demethylase 3A)
- FMO5 (flavin containing dimethylaniline monoxygenase 5)
- CD4 (CD4 molecule)
- SOAT1 (sterol O-acyltransferase 1)
- NRK (Nik related kinase)
- STK24 (serine/threonine kinase 24)
- CELSR2 (cadherin EGF LAG seven-pass G-type receptor 2)
- UQCR10 (ubiquinol-cytochrome c reductase, complex III subunit X)
- MYBPHL (myosin binding protein H like)
- SH3PXD2A (SH3 and PX domains 2A)

Link: http://www.targetscan.org/cgi-bin/targetscan/vert_70/targetscan.cgi?mirg=hsa-miR-1911
